Organism: Homo sapiens
Source: Enrichr library Rummagene transcription factors
Set type: gene sets mined from supplementary tables of open-access papers
Resource: https://rummagene.com/

Genes (63):
AMPD1 APPBP2 ARFGEF2 BCAS1 BCAS2 BCAS3 BCL2L1 BMP7 BRIP1 CA4 CHCT1 CSDE1 CYP24A1 DOK5 EYA2 HEATR6 LEO1 MED13 MYO1D NCOA3 NLE1 NRAS NTNG1 OLFML3 PARD6B
PCK1 PDE3A PDE4DIP PFDN4 PMEPA1 PPM1D PPM1E PREX1 PRMT6 PTPRT RAB22A RAD51C RBM38 RSBN1 RTEL1 SEC22B SIKE1 SKA2 SLC25A44 STX16 SULF2 SYT6 TBX2 TBX4 TEX14
THEM4 TIPE3 TRIM33 TRIM37 TUBD1 USP32 USP6 VANGL1 VAPB VMP1 ZBP1 ZMYND8 ZNF217

Gene set: PMC3500769-srep00875-s3.xls-SP1-Time 1 SP1
Study: PMC3500769
